Disease: Pelvic Inflammatory Disease
Species: Homo sapiens
Database: DisGeNET, all sources
UMLS: C0242172
Class: Disease or Syndrome

Score 0.1 to 0.3 (1):
- IL4 (interleukin 4)

Score below 0.1, mostly text-mined (73):
CRP, CD19, CD40LG, TLR4, IL2RG, MPO, MYD88, PIK3CD, CXCL12, WAS, MTA2, DOCK8, TIRAP, ABO, AIRE, XIAP, ATM, BAX, CD247, CD34, CD70, LRBA, CHI3L1, CISH, CST3,
CTLA4, CTSB, DAPK3, DECR1, FCGR3A, FCGR3B, FLT4, HSPA4, HSPD1, IFNG, IL1A, IL2, IL6, CXCL8, JAK3, MMP9, NCAM1, PGR, PIK3R1, CTSA, MAPK8, PTX3, ROM1, CCL2, STAT3,
STK4, TLR1, TLR2, TP53, SCGB1A1, MAP3K14, PKD2L1, MAP4K4, P2RY14, MED12, RASGRP1, TLR6, NOD1, MAN1B1, TNFRSF13B, ACAD8, FOXP3, HSPA14, RETN, CARD9, CARD11, ZGPAT, ZNF341
